# lactate transmembrane transporter activity

Organism: Arabidopsis thaliana
Source: Gene Ontology annotations
Aspect: molecular function
Evidence codes: IDA direct assay

Enables the transfer of lactate from one side of a membrane to the other. Lactate is 2-hydroxypropanoate, CH3-CHOH-COOH; L(+)-lactate is formed by anaerobic glycolysis in animal tissues, and DL-lactate is found in sour milk, molasses and certain fruit juices.

Genes annotated directly (1):
- NIP2;1 (NOD26-like intrinsic protein 2;1): enables, IDA PMID:17584741

Identifier: GO:0015129
Parent terms: is a monocarboxylic acid transmembrane transporter activity
